# TIAL1

Organism: Homo sapiens
Source: miEAA, NPInter mature

microRNAs (73):
hsa-miR-30c-2-3p, hsa-miR-624-3p, hsa-miR-376a-3p, hsa-miR-376b-3p, hsa-miR-1293, hsa-miR-520h, hsa-miR-2909, hsa-miR-149-3p, hsa-miR-219a-1-3p, hsa-miR-616-3p, hsa-miR-498-5p, hsa-miR-138-2-3p, hsa-miR-876-3p, hsa-miR-1197, hsa-miR-20a-3p, hsa-miR-520g-3p, hsa-miR-9-5p, hsa-miR-548x-3p, hsa-miR-30c-1-3p, hsa-miR-6807-3p, hsa-miR-3143, hsa-miR-342-3p, hsa-miR-493-5p, hsa-miR-3162-5p, hsa-miR-433-3p,
hsa-miR-135b-5p, hsa-miR-3156-5p, hsa-miR-4263, hsa-miR-302c-3p, hsa-miR-21-3p, hsa-miR-599, hsa-miR-619-3p, hsa-miR-655-3p, hsa-miR-590-3p, hsa-miR-323a-3p, hsa-miR-548l, hsa-miR-3169, hsa-miR-369-3p, hsa-miR-150-3p, hsa-miR-561-3p, hsa-miR-122-3p, hsa-miR-7-2-3p, hsa-miR-3133, hsa-miR-374a-3p, hsa-miR-363-3p, hsa-miR-1292-5p, hsa-miR-376c-3p, hsa-miR-3065-3p, hsa-miR-518a-3p, hsa-miR-629-3p,
hsa-miR-6835-3p, hsa-miR-608, hsa-miR-135a-3p, hsa-miR-4255, hsa-miR-205-5p, hsa-miR-607, hsa-miR-574-3p, hsa-miR-4289, hsa-miR-330-3p, hsa-miR-548g-3p, hsa-miR-380-3p, hsa-miR-3117-3p, hsa-miR-4273, hsa-miR-218-1-3p, hsa-miR-499a-3p, hsa-miR-3163, hsa-miR-223-3p, hsa-miR-2054, hsa-miR-4287, hsa-miR-217-5p, hsa-miR-527, hsa-miR-187-3p, hsa-miR-543
